Organism: Saccharomyces cerevisiae S288C
Source: Gene Ontology annotations
Aspect: biological process
Evidence codes: IBA biological aspect of ancestor; IDA direct assay; IEA electronic annotation; IGI genetic interaction; IMP mutant phenotype; IPI physical interaction; ISS sequence or structural similarity; NAS non-traceable author statement

Genes annotated directly (57):
- AMA1 (Ama1p): involved in, NAS PMID:11114178
- APC1 (anaphase promoting complex subunit 1): involved in, NAS PMID:11114178; IDA PMID:16481473; IMP PMID:16481473; NAS PMID:16481473; 1 more
- APC11 (anaphase promoting complex subunit 11): involved in, NAS PMID:11114178; IDA PMID:16481473; IMP PMID:16481473; NAS PMID:16481473; 2 more
- APC2 (anaphase promoting complex subunit 2): involved in, NAS PMID:11114178; IDA PMID:16481473; IMP PMID:16481473; NAS PMID:16481473; 1 more
- APC4 (anaphase promoting complex subunit 4): involved in, NAS PMID:11114178; IDA PMID:16481473; IMP PMID:16481473; NAS PMID:16481473; 1 more
- APC5 (anaphase promoting complex subunit 5): involved in, NAS PMID:11114178; IDA PMID:16481473; IMP PMID:16481473; NAS PMID:16481473; 1 more
- APC9 (anaphase promoting complex subunit 9): involved in, NAS PMID:11114178; IMP PMID:12574115; IDA PMID:16481473; NAS PMID:16481473; 1 more
- ASR1 (ubiquitin-protein ligase ASR1): involved in, IDA PMID:19064926; IMP PMID:19064926; IDA PMID:40513950
- CDC16 (anaphase promoting complex subunit CDC16): involved in, NAS PMID:11114178; IDA PMID:16481473; IMP PMID:16481473; NAS PMID:16481473; 2 more
- CDC20 (ubiquitin-protein transferase activating protein CDC20): involved in, NAS PMID:16481473
- CDC23 (anaphase promoting complex subunit CDC23): involved in, NAS PMID:11114178; IDA PMID:16481473; IMP PMID:16481473; NAS PMID:16481473; 2 more
- CDC26 (anaphase promoting complex subunit CDC26): involved in, NAS PMID:11114178; IDA PMID:16481473; NAS PMID:16481473; IMP PMID:8895471; 1 more
- CDC27 (anaphase promoting complex subunit CDC27): involved in, NAS PMID:11114178; IDA PMID:16481473; IMP PMID:16481473; NAS PMID:16481473; 2 more
- CDC36 (CCR4-NOT core subunit CDC36): involved in, IMP (has input EGD2) PMID:16926149
- CDC4 (SCF ubiquitin ligase complex subunit CDC4): involved in, IDA (has input STE7) PMID:23645675; IEA
- DEF1 (DNA damage-responsive RNA polymerase-degradation factor DEF1): involved in, IMP PMID:24465179
- DIA2 (DNA-binding SCF ubiquitin ligase subunit DIA2): involved in, IMP PMID:15620357; IMP (part of mitotic DNA replication termination; has input MCM7) PMID:25342810
- DMA1 (ubiquitin-conjugating protein DMA1): involved in, IDA (has input PCL1) PMID:23264631
- DOC1 (anaphase promoting complex subunit DOC1): involved in, NAS PMID:11114178; IDA PMID:16481473; NAS PMID:16481473; IEA
- DSC2 (Dsc2p): involved in, IDA PMID:25078903
- DSC3 (Dsc3p): involved in, IDA PMID:25078903; IBA
- FAP1 (Fap1p): involved in, IDA PMID:41387539
- HUL4 (putative E3 ubiquitin-protein ligase HUL4): involved in, ISS PMID:9858558
- MET30 (ubiquitin-binding SDF ubiquitin ligase complex subunit MET30): involved in, IMP PMID:39378345; IEA
- MND2 (Mnd2p): involved in, NAS PMID:11114178; IDA PMID:16481473; NAS PMID:16481473; IEA
- MOT2 (CCR4-NOT core ubiquitin-protein ligase subunit MOT2): involved in, IDA (has input SGD:S000218180) PMID:16926149; IEA
- MPE1 (cleavage polyadenylation factor subunit MPE1): involved in, IGI with HEL2 PMID:25135474; IGI with HUA1 PMID:25135474; IMP (has input PAP1) PMID:25135474; IEA
- MUB1 (MYND-type zinc finger protein MUB1): involved in, IDA PMID:18070918
- NAM7 (ATP-dependent RNA helicase NAM7): involved in, IDA PMID:18676617; IMP PMID:18676617; IPI with CDC34 PMID:18676617
- NOT3 (CCR4-NOT core subunit NOT3): involved in, IMP (has input EGD2) PMID:16926149
- NOT5 (CCR4-NOT core subunit NOT5): involved in, IMP (has input EGD2) PMID:16926149
- PEX10 (ubiquitin-protein ligase peroxin 10): involved in, IDA PMID:22471590; IEA
- PEX12 (ubiquitin-protein ligase peroxin 12): involved in, IDA PMID:22471590; IEA
- PEX2 (ubiquitin-protein ligase peroxin 2): involved in, IDA PMID:22471590; IEA
- PEX4 (E2 ubiquitin-protein ligase peroxin 4): involved in, IMP PMID:17550898; IEA
- PIB1 (phosphatidylinositol-3-phosphate-binding ubiquitin-protein ligase): involved in, IDA PMID:11526110; IDA PMID:31604822; IBA; IEA
- RAD6 (E2 ubiquitin-conjugating protein RAD6): involved in, NAS PMID:15504724; IDA PMID:18070918; IEA
- RCR1 (Rcr1p): involved in, IMP PMID:32421152
- RFA1 (replication factor A subunit protein RFA1): involved in, IMP PMID:18342608; IPI with RAD18 PMID:18342608
- RFA2 (Rfa2p): involved in, IPI with RAD18 PMID:18342608
- RFA3 (Rfa3p): involved in, IPI with RFA1 PMID:18342608
- RKR1 (ubiquitin-protein ligase RKR1): involved in, IDA PMID:17283062; IMP PMID:20835226; IEA
- RPL40A (ubiquitin-60S ribosomal protein eL40 RPL40A fusion protein): involved in, IMP PMID:8035826; IBA; IEA
- RPL40B (ubiquitin-60S ribosomal protein eL40 RPL40B fusion protein): involved in, IMP PMID:8035826; IBA; IEA
- RSP5 (NEDD4 family E3 ubiquitin-protein ligase): involved in, IDA (has input BSD2) PMID:23443663; IDA (has input SIZ1) PMID:23443663; IDA (has input NFI1) PMID:23443663; IMP (part of protein transport to vacuole involved in ubiquitin-dependent protein catabolic process via the multivesicular body sorting pathway; has input CPS1) PMID:29444958; 1 more
- SAN1 (ubiquitin-protein ligase SAN1): involved in, IDA PMID:15078868
- SLX8 (SUMO-targeted ubiquitin ligase complex subunit SLX8): involved in, IDA PMID:17728242; IDA PMID:17848550; IDA PMID:18032921; IDA (has input KAR9) PMID:26906737; 3 more
- SWM1 (Swm1p): involved in, NAS PMID:11114178; IDA PMID:16481473; NAS PMID:16481473; IEA
- TOM1 (E3 ubiquitin-protein ligase TOM1): involved in, IDA PMID:19578373; IEA
- TUL1 (ubiquitin-protein ligase TUL1): involved in, IMP PMID:11788821; IDA PMID:25078903; IEA
- UBA1 (E1 ubiquitin-activating protein UBA1): involved in, IDA PMID:1989885; IBA; IEA
- UBI4 (ubiquitin): involved in, IDA PMID:21427232; IMP PMID:8035826; IBA
- UBR2 (putative ubiquitin-protein ligase UBR2): involved in, NAS PMID:15504724; IDA PMID:18070918; IBA; IEA
- UBS1 (Ubs1p): involved in, IMP PMID:10991951
- UBX3 (clathrin-mediated endocytosis regulator UBX3): involved in, IDA PMID:25078903
- UFD2 (ubiquitin-ubiquitin ligase UFD2): involved in, IDA (part of cellular response to ethanol) PMID:10089879; IEA
- UPF3 (Upf3p): involved in, IMP PMID:18676617; IPI with NAM7 PMID:18676617

Genes annotated directly: involved in, IBA (7):
ASI3, ASI1, ETP1, ATS1, LEE1, RPS31, CDC53

Genes annotated directly: involved in, IEA (38):
- BRE1 (E3 ubiquitin-protein ligase BRE1)
- BUL1 (ubiquitin-ubiquitin ligase BUL1)
- BUL2 (ubiquitin-ubiquitin ligase BUL2)
- CDC34 (SCF E2 ubiquitin-protein ligase catalytic subunit CDC34)
- DAS1 (SCF ubiquitin ligase complex subunit DAS1)
- FYV10 (glucose-induced degradation complex subunit FYV10)
- GRR1 (SCF ubiquitin ligase complex subunit GRR1)
- HEL1 (E3 ubiquitin-protein ligase HEL1)
- HRD1 (E3 ubiquitin-protein ligase HRD1)
- HRT3 (SCF ubiquitin ligase complex subunit HRT3)
- HUL5 (ubiquitin-ubiquitin ligase HUL5)
- IRC20 (E3 ubiquitin-protein ligase IRC20)
- ITT1 (RBR-type E3 ubiquitin transferase)
- LUG1 (Lug1p)
- MAG2 (RING-type E3 ubiquitin transferase MAG2)
- MDM30 (SCF ubiquitin ligase complex subunit MDM30)
- MMS2 (E2 ubiquitin-conjugating protein MMS2)
- PFU1 (Pfu1p)
- PRP19 (E3 ubiquitin-protein ligase PRP19)
- RAD18 (E3 ubiquitin-protein ligase RAD18)
- RAD5 (DNA helicase RAD5)
- RMD5 (ubiquitin-protein ligase RMD5)
- SAF1 (SCF ubiquitin ligase complex subunit SAF1)
- SKP1 (SCF ubiquitin ligase subunit SKP1)
- SKP2 (putative SCF ubiquitin ligase complex subunit SKP2)
- SLX5 (SUMO-targeted ubiquitin ligase complex subunit SLX5)
- SSM4 (E3 ubiquitin-protein ligase SSM4)
- UBC1 (E2 ubiquitin-conjugating protein UBC1)
- UBC11 (putative E2 ubiquitin-protein ligase UBC11)
- UBC13 (E2 ubiquitin-conjugating protein UBC13)
- UBC4 (E2 ubiquitin-conjugating protein UBC4)
- UBC5 (E2 ubiquitin-conjugating protein UBC5)
- UBC6 (E2 ubiquitin-conjugating protein UBC6)
- UBC7 (E2 ubiquitin-conjugating protein UBC7)
- UBC8 (E2 ubiquitin-conjugating protein UBC8)
- UCC1 (Ucc1p)
- UFO1 (SCF ubiquitin ligase complex subunit UFO1)
- YDR131C (uncharacterized protein)

Genes annotated directly: involved in, IBA; IEA (5):
UBR1, CUL3, RTT101, HRT1, HEL2

Shown not to apply (1):
- RUB1 (NEDD8 family protein RUB1): involved in, IBA

Complexes and other annotated entities (7):
- Anaphase-Promoting Complex, CDC20 variant: involved in, NAS PMID:16481473
- TUL1 E3 ubiquitin ligase complex: involved in, IDA PMID:25078903
- PEX2-PEX10-PEX12 ubiquitin ligase complex: involved in, IDA PMID:22471590
- RAD6-UBR2 ubiquitin ligase complex: involved in, NAS PMID:15504724
- Anaphase-Promoting complex AMA1 variant: involved in, NAS PMID:11114178
- Anaphase-Promoting core complex: involved in, IDA PMID:16481473
- MUB1-RAD6-UBR2 ubiquitin ligase complex: involved in, IDA PMID:18070918

Further genes annotated to more specific terms (6):
UFD4, DMA2, RAD28, IPA1, GPB1, SSA1

GO term: protein ubiquitination
The process in which one or more ubiquitin groups are added to a protein.
Identifier: GO:0016567
Synonyms: protein ubiquitinylation; protein ubiquitylation
Parent terms: is a protein modification by small protein conjugation
Child terms with annotated genes: protein polyubiquitination (42); protein monoubiquitination (11); protein autoubiquitination (6)
